autosomal recessive intellectual developmental disorder 61
Rattus norvegicus, Rat Genome Database disease ontology annotations

An autosomal recessive intellectual developmental disorder that has material basis in homozygous mutation in the RUN and SH3 domain containing 2 gene (RUSC2) on chromosome 9p13.

Identifier: DOID:0080239
Synonyms: Alwadei syndrome; autosomal recessive mental retardation 61; INTELLECTUAL DISABILITY, AUTOSOMAL RECESSIVE 61; MRT61
Parent terms: is a autosomal recessive intellectual developmental disorder
Evidence codes: ISO sequence orthology

Genes annotated directly (1):
- Rusc2 (RUN and SH3 domain containing 2): ISO from OMIM; ISO from ClinVar PMID:25741868
